# Human adenovirus 21 penton protein (gene: L2)

Organism: Homo sapiens
Source: Enrichr library Virus-Host PPI P-HIPSTer 2020
Set type: human proteins that interact, or are predicted to interact, with a virus or viral protein
Resource: http://phipster.org/

Genes (18):
BAG3, ESR1, GRB2, ITGA4, RB1, RBL1, RBL2, SFN, SRC, STAT1, STAT3, VHL, YWHAB, YWHAE, YWHAG, YWHAH, YWHAQ, YWHAZ
